Organism: Homo sapiens
Source: Enrichr library Rare Diseases AutoRIF Gene Lists
Set type: genes associated with a disease
Resource: https://amp.pharm.mssm.edu/geneshot/

Genes (24):
ATP2A2, ATP5F1D, ATP5PF, AUH, BAD, C3, CLPB, CPS1, CPT2, DMPK, DNAJC19, GAN, HAX1, MGA, MSC, OPA3, POLG, RYR1, RYR2, RYR3, SERAC1, SUCLA2, TAFAZZIN, TMEM70

Gene set: 3 methylglutaconic aciduria type I
